GO term: foam cell differentiation
Species: Bos taurus
Database: Gene Ontology annotations
Description: The process in which a relatively unspecialized cell acquires the specialized features of a foam cell. A foam cell is a type of cell containing lipids in small vacuoles and typically seen in atherosclerotic lesions, as well as other conditions.
Identifier: GO:0090077
Parent terms: is a cell differentiation
Child terms with annotated genes: macrophage derived foam cell differentiation (1)
Aspect: biological process
Evidence codes: IEA electronic annotation

Genes annotated directly (1):
- C7H19orf67 (chromosome 7 C19orf67 homolog): involved in, IEA

Further genes annotated to more specific terms (1):
WNT5A
